Compound: VITAMIN B12
Species: Homo sapiens
Database: DGIdb

Targets (7):
- MTRR (5-methyltetrahydrofolate-homocysteine methyltransferase reductase): NCI
- AGER (advanced glycosylation end-product specific receptor): NCI
- MTHFR (methylenetetrahydrofolate reductase): PharmGKB
- TCN1 (transcobalamin 1): NCI
- ABCB1 (ATP binding cassette subfamily B member 1): PharmGKB
- DHFR (dihydrofolate reductase): NCI
- GNMT (glycine N-methyltransferase): NCI
